# HIST3H2BB

Organism: Homo sapiens
Source: miEAA, miRTarBase mature

microRNAs (35):
hsa-miR-10b-3p, hsa-miR-1276, hsa-miR-1293, hsa-miR-146a-3p, hsa-miR-185-5p, hsa-miR-23a-5p, hsa-miR-23b-5p, hsa-miR-24-3p, hsa-miR-34a-5p, hsa-miR-363-5p, hsa-miR-3940-5p, hsa-miR-4306, hsa-miR-4330, hsa-miR-4483, hsa-miR-4507, hsa-miR-4534, hsa-miR-4644, hsa-miR-4766-5p, hsa-miR-4769-5p, hsa-miR-5192, hsa-miR-5693, hsa-miR-615-5p, hsa-miR-6732-5p, hsa-miR-6745, hsa-miR-6748-5p,
hsa-miR-6756-5p, hsa-miR-6759-5p, hsa-miR-6766-5p, hsa-miR-6793-5p, hsa-miR-6822-3p, hsa-miR-6839-3p, hsa-miR-760, hsa-miR-8057, hsa-miR-8082, hsa-miR-8485
